# negative regulation of dopamine metabolic process (GO:0045963)

Organism: Homo sapiens
Source: miEAA, GO Annotations indirect mature

microRNAs (3):
hsa-miR-146a-5p, hsa-miR-26b-5p, hsa-miR-335-5p
